Organism: Mus musculus (genes given as human orthologs)
Source: Harmonizome dataset MPO Gene-Phenotype Associations
Set type: phenotype
Association: gene-phenotype associations from phenotyping studies of knockout mice
Measurement: association by various assays depending on phenotype

Genes (40):
- ABCA12 (ATP binding cassette subfamily A member 12)
- AHR (aryl hydrocarbon receptor)
- ALOX12B (arachidonate 12-lipoxygenase, 12R type)
- BLMH (bleomycin hydrolase)
- CST6 (cystatin E/M)
- CTSV (cathepsin V)
- DEGS1 (delta 4-desaturase, sphingolipid 1)
- DGAT1 (diacylglycerol O-acyltransferase 1)
- DSG4 (desmoglein 4)
- ERCC2 (ERCC excision repair 2, TFIIH core complex helicase subunit)
- ERP44 (endoplasmic reticulum protein 44)
- FLG (filaggrin)
- FOXP3 (forkhead box P3)
- GRHL3 (grainyhead like transcription factor 3)
- HSD3B7 (hydroxy-delta-5-steroid dehydrogenase, 3 beta- and steroid delta-isomerase 7)
- IKBKG (inhibitor of nuclear factor kappa B kinase regulatory subunit gamma)
- ITGB2 (integrin subunit beta 2)
- KEAP1 (kelch like ECH associated protein 1)
- KRT1 (keratin 1)
- KRT10 (keratin 10)
- KRT2 (keratin 2)
- LBR (lamin B receptor)
- LDLR (low density lipoprotein receptor)
- LRIG1 (leucine rich repeats and immunoglobulin like domains 1)
- MEFV (MEFV innate immunity regulator, pyrin)
- NFKBIA (NFKB inhibitor alpha)
- NFKBIZ (NFKB inhibitor zeta)
- PSTPIP2 (proline-serine-threonine phosphatase interacting protein 2)
- RAG1 (recombination activating 1)
- RELB (RELB proto-oncogene, NF-kB subunit)
- SCD (stearoyl-CoA desaturase)
- SHARPIN (SHANK associated RH domain interactor)
- SLC27A4 (solute carrier family 27 member 4)
- SLC39A2 (solute carrier family 39 member 2)
- SPINK5 (serine peptidase inhibitor Kazal type 5)
- ST14 (ST14 transmembrane serine protease matriptase)
- TFAP2B (transcription factor AP-2 beta)
- TRPV3 (transient receptor potential cation channel subfamily V member 3)
- TTC7A (tetratricopeptide repeat domain 7A)
- XPA (XPA, DNA damage recognition and repair factor)

Gene set: scaly skin
skin covered with shedding scales (Mammalian Phenotype Ontology, MP_0001192)
Link: http://www.informatics.jax.org/searches/Phat.cgi?id=MP:0001192
